Seckel syndrome 4
Xenopus tropicalis, Alliance of Genome Resources disease annotations

A Seckel syndrome that has material basis in homozygous mutation in the CENPJ gene on chromosome 13q12.

Identifier: DOID:0070010
Synonyms: SCKL4
Parent terms: is a Seckel syndrome; is a intellectual disability; is a microcephaly; is a Fetal Growth Retardation; is a Dwarfism
Evidence codes: IEA electronic annotation

Associated genes (1):
- tcp10l2 (t-complex 10 like 2): implicated via orthology, IEA based on CPAP (Hsa)
